Gene set: embryonic organ morphogenesis
Species: Homo sapiens
Database: Harmonizome dataset GO Biological Process Annotations 2025
Description: Morphogenesis, during the embryonic phase, of a tissue or tissues that work together to perform a specific function or functions. Morphogenesis is the process in which anatomical structures are generated and organized. Organs are commonly observed as visibly distinct structures, but may also exist as loosely associated clusters of cells that work together to perform a specific function or functions. (Gene Ontology, GO_0048562)
Link: http://amigo.geneontology.org/amigo/term/GO:0048562
Set type: biological process
Association: gene-biological process associations from curated gene annotations
Measurement: association by literature curation

Genes (45):
- PDGFRA (platelet derived growth factor receptor alpha)
- MFAP2 (microfibril associated protein 2)
- NIPBL (NIPBL cohesin loading factor)
- DYNC2I1 (dynein 2 intermediate chain 1)
- MEGF8 (multiple EGF like domains 8)
- MFAP5 (microfibril associated protein 5)
- FBN1 (fibrillin 1)
- HOXD4 (homeobox D4)
- ALX1 (ALX homeobox 1)
- HOXA3 (homeobox A3)
- TCF21 (transcription factor 21)
- HOXB9 (homeobox B9)
- FUZ (fuzzy planar cell polarity protein)
- HOXA4 (homeobox A4)
- HOXB4 (homeobox B4)
- SIX1 (SIX homeobox 1)
- SOX11 (SRY-box transcription factor 11)
- EFEMP1 (EGF-like fibulin extracellular matrix protein 1)
- RBP4 (retinol binding protein 4)
- MESP1 (mesoderm posterior bHLH transcription factor 1)
- OSR2 (odd-skipped related transciption factor 2)
- FOXE1 (forkhead box E1)
- HOXA9 (homeobox A9)
- RYR2 (ryanodine receptor 2)
- HOXB3 (homeobox B3)
- ID2 (inhibitor of DNA binding 2)
- NEUROD1 (neuronal differentiation 1)
- FBN2 (fibrillin 2)
- HOXC9 (homeobox C9)
- LOC102724023 (glutamine amidotransferase class 1 domain containing 3B)
- TBX1 (T-box transcription factor 1)
- SIX2 (SIX homeobox 2)
- ALDH1A3 (aldehyde dehydrogenase 1 family member A3)
- FOXF1 (forkhead box F1)
- ACVR1 (activin A receptor type 1)
- SOX17 (SRY-box transcription factor 17)
- HOXD3 (homeobox D3)
- FGFR2 (fibroblast growth factor receptor 2)
- RARG (retinoic acid receptor gamma)
- DSCAML1 (DS cell adhesion molecule like 1)
- HOXC4 (homeobox C4)
- RBPMS2 (RNA binding protein, mRNA processing factor 2)
- HOXD9 (homeobox D9)
- PPP1R35 (protein phosphatase 1 regulatory subunit 35)
- TBX20 (T-box transcription factor 20)
